# RNA helicase, DEAD-box type, Q motif

Organism: Saccharomyces cerevisiae
Source: YeastEnrichr library InterPro Domains 2019
Set type: genes whose proteins contain a domain or belong to a family

Genes (24):
- MSS116 (ATP-dependent RNA helicase)
- SPB4 (ATP-dependent RNA helicase SPB4)
- HAS1 (ATP-dependent RNA helicase HAS1)
- DBP3 (RNA-dependent ATPase DBP3)
- TIF1 (translation initiation factor eIF4A)
- SUB2 (ATP-dependent RNA helicase SUB2)
- HCA4 (RNA-dependent ATPase HCA4)
- ROK1 (RNA-dependent ATPase ROK1)
- RRP3 (RNA-dependent ATPase RRP3)
- DHH1 (DExD/H-box ATP-dependent RNA helicase DHH1)
- MAK5 (ATP-dependent RNA helicase)
- DBP10 (ATP-dependent RNA helicase DBP10)
- FAL1 (ATP-dependent RNA helicase FAL1)
- DBP2 (DEAD-box ATP-dependent RNA helicase DBP2)
- TIF2 (translation initiation factor eIF4A)
- DRS1 (putative ATP-dependent RNA helicase)
- DBP7 (putative ATP-dependent RNA helicase)
- DBP1 (putative DEAD-box ATP-dependent RNA helicase DBP1)
- PRP5 (DEAD-box RNA helicase PRP5)
- PRP28 (mRNA splicing protein PRP28)
- DBP5 (ATP-dependent RNA helicase DBP5)
- DBP8 (ATP-dependent RNA helicase DBP8)
- DBP9 (ATP-dependent DNA/RNA helicase)
- DED1 (DEAD-box ATP-dependent RNA helicase DED1)
